PMC7719303 F2
Homo sapiens, Enrichr library PFOCR Pathways 2023

Study: PMC7719303
Set type: genes read from a pathway figure of a published paper
Resource: https://pfocr.wikipathways.org/

Genes (13):
- CXCL12 (C-X-C motif chemokine ligand 12)
- FADD (Fas associated via death domain)
- NLRP3 (NLR family pyrin domain containing 3)
- NOXA1 (NADPH oxidase activator 1)
- NOXO1 (NADPH oxidase organizer 1)
- RFK (riboflavin kinase)
- RIPK1 (receptor interacting serine/threonine kinase 1)
- ROMO1 (reactive oxygen species modulator 1)
- SOD3 (superoxide dismutase 3)
- TNF (tumor necrosis factor)
- TRADD (TNFRSF1A associated via death domain)
- TRAF2 (TNF receptor associated factor 2)
- TXNIP (thioredoxin interacting protein)
